host-mediated suppression of viral proces
Macaca mulatta, Gene Ontology annotations

A process in which a host organism interferes with, inhibits or disrupts a process being mediated by a virus with which it is infected.

Identifier: GO:0044793
Synonyms: negative regulation by host of viral process
Parent terms: is a host-mediated perturbation of viral process
Child terms with annotated genes: host-mediated suppression of viral transcription (10); negative regulation by host of viral glycoprotein metabolic process (2)
Aspect: biological process
Evidence codes: IBA biological aspect of ancestor; IEA electronic annotation

Genes annotated directly (2):
- PTX3 (pentraxin 3): involved in, IBA
- LTF (lactotransferrin): involved in, IEA

Further genes annotated to more specific terms (11):
- APCS (amyloid P component, serum)
- CCL3 (chemokine (C-C motif) ligand 3)
- CCL5 (C-C motif chemokine ligand 5)
- HMGA2 (high mobility group AT-hook 2)
- INPP5K (inositol polyphosphate-5-phosphatase K)
- JUN (Jun proto-oncogene, AP-1 transcription factor subunit)
- POU2F3 (POU class 2 homeobox 3)
- REST (RE1 silencing transcription factor)
- TARDBP (TAR DNA binding protein)
- TFAP4 (transcription factor AP-4)
- ZNF639 (zinc finger protein 639)
